Organism: Rattus norvegicus
Source: Rat Genome Database disease ontology annotations
Evidence codes: ISO sequence orthology

Genes annotated directly (1):
- Pkd1l2 (polycystin 1 like 2): ISO from ClinVar PMID:25741868

Disease: otosclerosis 4
An otosclerosis that has material basis in the locus associated with otosclerosis-4 gene (OTSC4) on loci chromosome 16q.
Identifier: DOID:0060923
Synonyms: OTSC4
Parent terms: is a otosclerosis
